Kinome_2535
Homo sapiens, DSigDB

Evidence: kinase inhibitor profiling, Roche panel

Targets (1):
- FLT3 (fms related receptor tyrosine kinase 3): Ki 10.0 nM
